Gene list: regulation of fat cell differentiation
Species: Homo sapiens
Database: Harmonizome dataset GO Biological Process Annotations 2023
Description: Any process that modulates the frequency, rate or extent of adipocyte differentiation. (Gene Ontology, GO_0045598)
Link: http://amigo.geneontology.org/amigo/term/GO_0045598
Set type: biological process
Association: gene-biological process associations from curated gene annotations
Measurement: association by literature curation

Genes (76):
- AAMDC (adipogenesis associated Mth938 domain containing)
- ADIG (adipogenin)
- ADIPOQ (adiponectin, C1Q and collagen domain containing)
- ADIRF (adipogenesis regulatory factor)
- AKT1 (AKT serine/threonine kinase 1)
- ALOX5 (arachidonate 5-lipoxygenase)
- ANKRD26 (ankyrin repeat domain 26)
- ASXL1 (ASXL transcriptional regulator 1)
- ASXL2 (ASXL transcriptional regulator 2)
- BBS12 (Bardet-Biedl syndrome 12)
- BMAL1 (basic helix-loop-helix ARNT like 1)
- BMP2 (bone morphogenetic protein 2)
- CARM1 (coactivator associated arginine methyltransferase 1)
- CCDC85B (coiled-coil domain containing 85B)
- CDS1 (CDP-diacylglycerol synthase 1)
- CEBPB (CCAAT enhancer binding protein beta)
- CMKLR1 (chemerin chemokine-like receptor 1)
- CREB1 (cAMP responsive element binding protein 1)
- CREBL2 (cAMP responsive element binding protein like 2)
- E2F1 (E2F transcription factor 1)
- ENPP1 (ectonucleotide pyrophosphatase/phosphodiesterase 1)
- FERMT2 (FERM domain containing kindlin 2)
- FOXO1 (forkhead box O1)
- FRZB (frizzled related protein)
- FTO (FTO alpha-ketoglutarate dependent dioxygenase)
- GDF3 (growth differentiation factor 3)
- GNB3 (G protein subunit beta 3)
- GPER1 (G protein-coupled estrogen receptor 1)
- GPS2 (G protein pathway suppressor 2)
- ID2 (inhibitor of DNA binding 2)
- IL6 (interleukin 6)
- LCP1 (lymphocyte cytosolic protein 1)
- LEP (leptin)
- LMO3 (LIM domain only 3)
- LRP3 (LDL receptor related protein 3)
- LRP5 (LDL receptor related protein 5)
- MEDAG (mesenteric estrogen dependent adipogenesis)
- NOCT (nocturnin)
- NR1D1 (nuclear receptor subfamily 1 group D member 1)
- PPARD (peroxisome proliferator activated receptor delta)
- PPARG (peroxisome proliferator activated receptor gamma)
- PTGR3 (prostaglandin reductase 3)
- PTPRR (protein tyrosine phosphatase receptor type R)
- RARRES2 (retinoic acid receptor responder 2)
- RORA (RAR related orphan receptor A)
- RORC (RAR related orphan receptor C)
- RUNX1T1 (RUNX1 partner transcriptional co-repressor 1)
- SFRP1 (secreted frizzled related protein 1)
- SFRP2 (secreted frizzled related protein 2)
- SIRT1 (sirtuin 1)
- SIRT2 (sirtuin 2)
- SIRT6 (sirtuin 6)
- SMAD3 (SMAD family member 3)
- SULT1E1 (sulfotransferase family 1E member 1)
- SYAP1 (synapse associated protein 1)
- TAF8 (TATA-box binding protein associated factor 8)
- TGFB1 (transforming growth factor beta 1)
- TMEM64 (transmembrane protein 64)
- TNF (tumor necrosis factor)
- TRIB2 (tribbles pseudokinase 2)
- TRIB3 (tribbles pseudokinase 3)
- TRIO (trio Rho guanine nucleotide exchange factor)
- TRPM4 (transient receptor potential cation channel subfamily M member 4)
- WDFY2 (WD repeat and FYVE domain containing 2)
- WNT1 (Wnt family member 1)
- WNT10B (Wnt family member 10B)
- WNT5A (Wnt family member 5A)
- WWTR1 (WW domain containing transcription regulator 1)
- XBP1 (X-box binding protein 1)
- YAP1 (Yes1 associated transcriptional regulator)
- ZBTB16 (zinc finger and BTB domain containing 16)
- ZC3H12A (zinc finger CCCH-type containing 12A)
- ZFP36 (ZFP36 zinc finger CCCH-type)
- ZFP36L1 (ZFP36 like 1 zinc finger CCCH-type)
- ZFP36L2 (ZFP36 like 2 zinc finger CCCH-type)
- ZNF385A (zinc finger protein 385A)
